Organism: Homo sapiens
Source: miEAA, GO Annotations indirect mature

microRNAs (34):
hsa-miR-1244, hsa-miR-128-3p, hsa-miR-137-3p, hsa-miR-148b-3p, hsa-miR-192-5p, hsa-miR-3074-5p, hsa-miR-31-3p, hsa-miR-3609, hsa-miR-3662, hsa-miR-370-3p, hsa-miR-3978, hsa-miR-4475, hsa-miR-4494, hsa-miR-4522, hsa-miR-4712-3p, hsa-miR-4742-3p, hsa-miR-499b-5p, hsa-miR-510-5p, hsa-miR-511-5p, hsa-miR-512-5p, hsa-miR-513b-3p, hsa-miR-539-5p, hsa-miR-548ah-5p, hsa-miR-548az-5p, hsa-miR-548n,
hsa-miR-548t-5p, hsa-miR-5692a, hsa-miR-628-5p, hsa-miR-6830-3p, hsa-miR-6844, hsa-miR-6892-5p, hsa-miR-6893-3p, hsa-miR-7152-5p, hsa-miR-890

microRNA set: pyrimidine nucleotide metabolic process (GO:0006220)
